Human herpesvirus 4 type 2 BVRF2
Homo sapiens, Enrichr library Virus-Host PPI P-HIPSTer 2020

Set type: human proteins that interact, or are predicted to interact, with a virus or viral protein
Resource: http://phipster.org/

Genes (14):
ATM, BAG3, BRCA1, CDK2, GSK3B, RB1, SFN, SRC, YWHAB, YWHAE, YWHAG, YWHAH, YWHAQ, YWHAZ
